Organism: Homo sapiens
Source: Probes & Drugs

Targets (8):
- ITGB1 (integrin subunit beta 1): biochemical pActivity 8.59; cellular pActivity 7.3
- ITGA5 (integrin subunit alpha 5): biochemical pActivity 8.3
- ITGB8 (integrin subunit beta 8): biochemical pActivity 8.18; cellular pActivity 7.8
- ITGAV (integrin subunit alpha V): biochemical pActivity 7.4; cellular pActivity 6.0
- ITGB6 (integrin subunit beta 6): biochemical pActivity 10.4; cellular pActivity 8.4
- KCNH2 (potassium voltage-gated channel subfamily H member 2): cellular pActivity 4.7
- ITGB5 (integrin subunit beta 5): biochemical pActivity 7.68; cellular pActivity 6.9
- ITGB3 (integrin subunit beta 3): biochemical pActivity 7.4; cellular pActivity 6.0

Compound: GSK-3008348 FREE BASE
